PMC7543933 F2
Homo sapiens, Enrichr library PFOCR Pathways 2023

Study: PMC7543933
Set type: genes read from a pathway figure of a published paper
Resource: https://pfocr.wikipathways.org/

Genes (21):
CD40, IFNA16, IFNA14, IFNA1, IFNA7, IFNA15, IFNAB, IFNA11, IFNA2, IFNA5, IFNA6, MYD88, IL1B, PDC, IFNA9, IFNA4, TLR7, IFNA12, IRF7, IRF5, IFNA13
